GO term: positive regulation of stress-activated MAPK cascade
Species: Rattus norvegicus
Database: Gene Ontology annotations
Description: Any process that activates or increases the frequency, rate or extent of signal transduction mediated by the stress-activated MAPK cascade.
Identifier: GO:0032874
Synonyms: positive regulation of p38 MAPK signaling; positive regulation of p38 MAPK signalling; positive regulation of stress-activated MAPK signaling pathway; positive regulation of stress-activated MAPK signalling pathway; positive regulation of stress-activated MAPKKK cascade; positive regulation of stress-activated MAPKKK signaling pathway
Parent terms: is a regulation of stress-activated MAPK cascade; is a positive regulation of MAPK cascade; is a positive regulation of stress-activated protein kinase signaling cascade
Regulates: positively regulates stress-activated MAPK cascade
Aspect: biological process
Evidence codes: IBA biological aspect of ancestor; IDA direct assay; IEA electronic annotation; IMP mutant phenotype; ISO sequence orthology; ISS sequence or structural similarity

Genes annotated directly (12):
- Tgfb2 (transforming growth factor, beta 2): involved in, ISS; ISO
- Klhdc10 (kelch domain containing 10): involved in, IBA
- Il1b (interleukin 1 beta): involved in, IMP PMID:12629164; IDA PMID:15671867
- Hmgcr (3-hydroxy-3-methylglutaryl-CoA reductase): involved in, IMP PMID:17161379
- Crhr2 (corticotropin releasing hormone receptor 2): involved in, IMP PMID:19211730
- Card9 (caspase recruitment domain family, member 9): acts upstream of or within, ISO | involved in, ISS; ISO
- Taok3 (TAO kinase 3): involved in, ISS; IEA; ISO
- Eif2ak2 (eukaryotic translation initiation factor 2-alpha kinase 2): involved in, ISS; ISO
- Taok1 (TAO kinase 1): involved in, ISS; IBA; ISO
- Mapk8ip2 (mitogen-activated protein kinase 8 interacting protein 2): involved in, IMP PMID:12024021
- Taok2 (TAO kinase 2): involved in, ISS; ISO
- Il1a (interleukin 1 alpha): involved in, IDA PMID:15671867

Genes annotated directly: acts upstream of or within, ISO (4):
- Nod1 (nucleotide-binding oligomerization domain containing 1)
- Nod2 (nucleotide-binding oligomerization domain containing 2)
- Ripk2 (receptor-interacting serine-threonine kinase 2)
- Tlr4 (toll-like receptor 4)

Genes annotated directly: involved in, IEA; ISO (4):
Sema4c, Inava, Mid1, Igfbp6

Genes annotated directly: involved in, ISO (5):
Scimp, Arl6ip5, Stk25, Pdcd10, Clec7a

Shown not to apply (1):
- Kiss1 (KiSS-1 metastasis-suppressor): involved in, IMP PMID:16222076
